# PD090713

Organism: Homo sapiens
Source: Probes & Drugs

Targets (5):
- DRD2 (dopamine receptor D2): biochemical pActivity 5.2
- HTR2A (5-hydroxytryptamine receptor 2A): biochemical pActivity 8.15; cellular pActivity 8.15
- HTR2C (5-hydroxytryptamine receptor 2C): biochemical pActivity 7.21
- SLC6A4 (solute carrier family 6 member 4): biochemical pActivity 6.31
- SLC6A2 (solute carrier family 6 member 2): biochemical pActivity 6.07
